GO0031045 dense core granule
Mus musculus, miEAA, miRWalk GO mature

microRNAs (14):
mmu-let-7b-5p, mmu-miR-124-3p, mmu-miR-17-5p, mmu-miR-19b-3p, mmu-miR-24-3p, mmu-miR-301b-3p, mmu-miR-324-3p, mmu-miR-340-5p, mmu-miR-34b-5p, mmu-miR-362-5p, mmu-miR-425-5p, mmu-miR-541-5p, mmu-miR-7b-5p, mmu-miR-96-5p
